Organism: Rattus norvegicus
Source: Gene Ontology annotations
Aspect: molecular function
Evidence codes: IBA biological aspect of ancestor; IDA direct assay; IEA electronic annotation; IMP mutant phenotype; IPI physical interaction; ISO sequence orthology; ISS sequence or structural similarity

Genes annotated directly (38):
- Syp (synaptophysin): enables, IPI with UniProtKB:P63044 PMID:19196426
- Adcy6 (adenylate cyclase 6): enables, IDA PMID:21986494
- Unc13b (unc-13 homolog B): enables, IEA
- Gria2 (glutamate ionotropic receptor AMPA type subunit 2): enables, IPI with Pick1 PMID:11931741
- Cav1 (caveolin 1): enables, IMP PMID:11883949
- Grik1 (glutamate ionotropic receptor kainate type subunit 1): enables, IPI with Pick1 PMID:12597860
- Syt1 (synaptotagmin 1): enables, IPI with Snap25 (occurs in brain) PMID:12526776; IPI with Vamp2 (occurs in brain) PMID:12526776; IDA (has input calcium(2+); part of regulation of calcium ion-dependent exocytosis) PMID:12860971; IDA PMID:18508778; 5 more
- Snap29 (synaptosome associated protein 29): enables, ISO
- Snap91 (synaptosome associated protein 91): enables, IPI with Vamp2 PMID:21808019; IBA
- Syt4 (synaptotagmin 4): enables, IDA PMID:18508778; IPI with Stx1a, Snap25 PMID:20688915; IBA
- Ankrd27 (ankyrin repeat domain 27): enables, IPI with Vamp7 PMID:19745841; IEA; ISO
- Myo5a (myosin VA): enables, IPI with Snap25 PMID:16030255; IPI with Vamp2 PMID:16030255
- Unc13a (unc-13 homolog A): enables, IDA PMID:18201107; IEA
- Cav2 (caveolin 2): enables, IDA PMID:11883949
- Trim9 (tripartite motif-containing 9): enables, IPI with Snap25 PMID:11524423
- Cplx1 (complexin 1): enables, IDA PMID:11751907; IDA PMID:18201107; IDA PMID:19255244; IBA
- Stx17 (syntaxin 17): enables, IPI with Sec22b PMID:10930465; IPI with Bet1 PMID:10930465; IBA; IEA; 1 more
- Cplx2 (complexin 2): enables, IDA PMID:11751907; IDA PMID:19132534; IBA
- Stx1a (syntaxin 1A): enables, IPI with Snap25, Vamp2 PMID:12680753; IPI with Snap25 PMID:16030255; IPI with Vamp2 PMID:16030255; IDA PMID:7553862; 6 more
- Nsf (N-ethylmaleimide sensitive factor, vesicle fusing ATPase): enables, ISS (has input synaptobrevin 2-SNAP-25-syntaxin-1a complex; part of SNARE complex disassembly)
- Grik2 (glutamate ionotropic receptor kainate type subunit 2): enables, IPI with Pick1 PMID:12597860
- Stx7 (syntaxin 7): enables, IPI with Vamp8 PMID:15133481; IPI with Vamp7 PMID:15133481; IBA; ISO
- Napb (NSF attachment protein beta): enables, IPI with Snap25 PMID:11931741; IPI with Pick1 PMID:11931741; IEA
- Septin8 (septin 8): enables, IPI with Stx1a PMID:19196426; IPI with UniProtKB:P63044 PMID:19196426
- Vamp3 (vesicle-associated membrane protein 3): enables, IPI with Snap25 PMID:7698987
- Capn10 (calpain 10): enables, IDA PMID:15471947
- Kcnb1 (potassium voltage-gated channel subfamily B member 1): enables, IPI with Stx1a PMID:19077057; IPI with Snap25 PMID:19077057; IPI with Vamp2 PMID:19077057
- Stx2 (syntaxin 2): enables, IMP PMID:10564647; IBA
- Stx4 (syntaxin 4): enables, IPI with Snap23 PMID:10051443; IBA; IEA; ISO
- Snap25 (synaptosome associated protein 25): enables, IDA PMID:12177041; IPI with Stx1a, Vamp2 PMID:12680753; IDA PMID:7553862; IPI with Vamp3 PMID:7698987; 4 more
- Picalm (phosphatidylinositol binding clathrin assembly protein): enables, IPI with Vamp2 PMID:21808019; IBA; ISO
- Syt3 (synaptotagmin 3): enables, IDA (has input calcium(2+); part of regulation of calcium ion-dependent exocytosis) PMID:12860971; IDA PMID:18508778; IBA
- Stxbp1 (syntaxin binding protein 1): enables, IMP PMID:15563604; IDA PMID:18201107; IDA PMID:19255244; IEA
- Baiap3 (BAI1-associated protein 3): enables, ISO
- Napa (NSF attachment protein alpha): enables, IPI with Snap25 PMID:11931741; IPI with Pick1 PMID:11931741; IDA (has input synaptobrevin 2-SNAP-25-syntaxin-1a complex; part of SNARE complex disassembly) PMID:23836889; IDA PMID:7553862; 1 more
- Unc13c (unc-13 homolog C): enables, IEA
- Vamp1 (vesicle-associated membrane protein 1): enables, IMP PMID:23663838
- Vamp2 (vesicle-associated membrane protein 2): enables, IPI with Stx1a, Snap25 PMID:12680753; IMP PMID:23663838; IDA PMID:7553862; IPI with Stx1a, Snap25 PMID:9671503; 1 more

Genes annotated directly: enables, IBA (22):
- Tnfaip2 (TNF alpha induced protein 2)
- Stx11 (syntaxin 11)
- Gosr2 (golgi SNAP receptor complex member 2)
- Stx6 (syntaxin 6)
- Stx5 (syntaxin 5)
- Exoc3l2 (exocyst complex component 3-like 2)
- Stx8 (syntaxin 8)
- Syt2 (synaptotagmin 2)
- Sec24a (SEC24 homolog A, COPII component)
- Stx12 (syntaxin 12)
- Syt12 (synaptotagmin 12)
- Vamp7 (vesicle-associated membrane protein 7)
- Exoc3 (exocyst complex component 3)
- Syt6 (synaptotagmin 6)
- Stx1b (syntaxin 1B)
- Syt17 (synaptotagmin 17)
- Vamp9 (vesicle-associated membrane protein 9)
- Syt13 (synaptotagmin 13)
- Syt8 (synaptotagmin 8)
- Syt15 (synaptotagmin 15)
- Stx3 (syntaxin 3)
- Vti1a (vesicle transport through interaction with t-SNAREs 1A)

Genes annotated directly: enables, IBA; IEA; ISO (7):
- Cplx4 (complexin 4)
- Syt7 (synaptotagmin 7)
- Cplx3 (complexin 3)
- Vti1b (vesicle transport through interaction with t-SNAREs 1B)
- Vps50 (VPS50 subunit of EARP/GARPII complex)
- Nbas (NBAS subunit of NRZ tethering complex)
- Syt5 (synaptotagmin 5)

Genes annotated directly: enables, IEA; ISO (4):
- Lrrk2 (leucine-rich repeat kinase 2)
- Sec24d (SEC24 homolog D, COPII component)
- Snca (synuclein alpha)
- Uvrag (UV radiation resistance associated)

Genes annotated directly: enables, IBA; ISO (5):
Sec24c, Snapin, Syt10, Syt11, Syt9

Further genes annotated to more specific terms (14):
Bet1 Vps54 Stxbp3 Slc6a4 Snap23 Sec22b Stxbp2 Stxbp5 Vamp8 Vps52 Snap47 Stxbp5l Scfd1 Prrt2

GO term: SNARE binding
Binding to a SNARE (soluble N-ethylmaleimide-sensitive factor attached protein receptor) protein.
Identifier: GO:0000149
Synonyms: SNAP receptor binding
Parent terms: is a protein binding
Child terms with annotated genes: syntaxin binding (33)
